# SKF-83959

Organism: Homo sapiens
Source: Probes & Drugs

Targets (13):
- SLC22A2 (solute carrier family 22 member 2): biochemical pActivity 5.52
- PMP22 (peripheral myelin protein 22): biochemical pActivity 4.37
- ADRA2C (adrenoceptor alpha 2C): biochemical pActivity 6.36
- DRD3 (dopamine receptor D3): biochemical pActivity 6.4
- DRD2 (dopamine receptor D2): biochemical pActivity 6.04
- MTOR (mechanistic target of rapamycin kinase): cellular pActivity 4.78
- KDM4E (lysine demethylase 4E): biochemical pActivity 4.9
- MAPT (microtubule associated protein tau): biochemical pActivity 4.55
- DRD5 (dopamine receptor D5): biochemical pActivity 8.12
- HTR2A (5-hydroxytryptamine receptor 2A): biochemical pActivity 6.82
- DRD1 (dopamine receptor D1): biased agonist; biochemical pActivity 9.7; cellular pActivity 8.93
- AMPC: biochemical pActivity 5.05
- ADRA2A (adrenoceptor alpha 2A): cellular pActivity 6.5
